ANLN (Homo sapiens): relations recorded in curated interaction databases (part 1 of 2)

ANLN interacts with AAAS (BioGRID) [PMID 31586073]; AAK1 (IntAct/BioGRID) [PMID 26496610]; AAR2 (BioGRID) [PMID 31586073]; ABCD1 (BioGRID) [PMID 31586073]; ABCD3 (BioGRID) [PMID 31586073]; ABCF2 (BioGRID) [PMID 31586073]; ABCG2 (BioGRID) [PMID 31586073]; ABLIM1 (IntAct/BioGRID) [PMID 26496610, 31586073]; ACACB (BioGRID) [PMID 33961781]; ACADM (BioGRID) [PMID 31586073]; ACADVL (BioGRID) [PMID 31586073]; ACCS (BioGRID) [PMID 31586073]; ACIN1 (BioGRID) [PMID 31586073]; ACOX1 (BioGRID) [PMID 31586073]; ACSL3 (BioGRID) [PMID 31586073]; ACSL4 (BioGRID) [PMID 31586073]; ACSS3 (BioGRID) [PMID 31586073]; ACTC1 (BioGRID) [PMID 30890647, 31586073]; ACTG1 (IntAct/BioGRID) [PMID 26496610]; ACTN1 (IntAct/BioGRID) [PMID 26496610, 31586073]; ACTN2 (BioGRID) [PMID 31586073]; ACTN3 (BioGRID) [PMID 31586073]; ACTN4 (IntAct/BioGRID) [PMID 26496610, 31586073]; ACTR1A (BioGRID) [PMID 31586073]; ACTR1B (BioGRID) [PMID 31586073].
ANLN interacts with ACTR2 (IntAct/BioGRID) [PMID 26496610, 31586073]; ACTR3 (IntAct/BioGRID) [PMID 26496610, 31586073]; ADAR (BioGRID) [PMID 31586073]; ADARB1 (BioGRID) [PMID 32433965]; ADGRB2 (BioGRID) [PMID 31586073]; ADRA1D (BioGRID) [PMID 31586073]; AFAP1 (IntAct/BioGRID) [PMID 26496610, 31586073]; AGBL3 (BioGRID) [PMID 31586073]; AGPS (BioGRID) [PMID 31586073]; AHNAK (BioGRID) [PMID 31586073]; AHSA1 (BioGRID) [PMID 31586073]; AIFM1 (BioGRID) [PMID 31586073]; AIMP2 (BioGRID) [PMID 31586073]; AKR1A1 (BioGRID) [PMID 31586073]; ALDH18A1 (BioGRID) [PMID 31586073]; ALDH1L2 (BioGRID) [PMID 31586073]; ALDH3A2 (BioGRID) [PMID 31586073]; ALPG (BioGRID) [PMID 31586073]; ALPP (BioGRID) [PMID 31586073]; AMOTL1 (BioGRID) [PMID 31586073]; ANKRD26 (BioGRID) [PMID 31586073]; ANKS1B (BioGRID) [PMID 31586073]; ANXA1 (BioGRID) [PMID 31586073]; ANXA2 (BioGRID) [PMID 31586073]; ANXA6 (BioGRID) [PMID 31586073].
ANLN interacts with AP1B1 (BioGRID) [PMID 31586073]; AP2A1 (IntAct/BioGRID) [PMID 26496610, 31586073]; AP2A2 (BioGRID) [PMID 31586073]; AP2B1 (IntAct/BioGRID) [PMID 26496610, 31586073]; AP2M1 (IntAct/BioGRID) [PMID 26496610, 31586073]; APEX1 (BioGRID) [PMID 34079125]; APMAP (BioGRID) [PMID 35271311]; APOB (IntAct/BioGRID) [PMID 26496610]; AR (IntAct/BioGRID) [PMID 33640491]; ARF4 (BioGRID) [PMID 31586073]; ARF5 (BioGRID) [PMID 33961781]; ARF6 (BioGRID) [PMID 31586073]; ARHGAP11A (IntAct/BioGRID) [PMID 26496610]; ARHGAP11B (BioGRID) [PMID 31586073]; ARHGAP21 (IntAct/BioGRID) [PMID 26496610, 31586073]; ARHGEF12 (BioGRID) [PMID 33961781]; ARHGEF17 (IntAct/BioGRID) [PMID 26496610, 31586073]; ARHGEF2 (BioGRID) [PMID 31586073]; ARPC1B (BioGRID) [PMID 31586073]; ARPC2 (IntAct/BioGRID) [PMID 26496610, 31586073]; ARPC3 (IntAct/BioGRID) [PMID 26496610, 31586073]; ARPC4 (IntAct/BioGRID) [PMID 26496610, 31586073]; ARPC5 (IntAct/BioGRID) [PMID 26496610, 31586073]; ARPC5L (IntAct/BioGRID) [PMID 26496610, 31586073]; ART1 (BioGRID) [PMID 31586073].
ANLN interacts with ARVCF (BioGRID) [PMID 31586073]; ASF1A (BioGRID) [PMID 34079125]; ASPH (BioGRID) [PMID 31586073]; ASPM (BioGRID) [PMID 31586073]; ATAD1 (BioGRID) [PMID 31586073]; ATG16L1 (BioGRID) [PMID 31586073]; ATL3 (BioGRID) [PMID 31586073]; ATP10D (BioGRID) [PMID 31586073]; ATP5F1A (BioGRID) [PMID 31586073]; ATP5F1B (BioGRID) [PMID 31586073]; ATP5PO (BioGRID) [PMID 31586073]; ATP6V0A1 (BioGRID) [PMID 33961781]; ATP6V0A2 (BioGRID) [PMID 33961781]; ATP6V0D1 (BioGRID) [PMID 31586073]; AURKB (BioGRID) [PMID 31586073]; AURKC (BioGRID) [PMID 31586073]; BAG2 (BioGRID) [PMID 31586073, 33961781]; BANF1 (BioGRID) [PMID 31586073]; BASP1 (IntAct/BioGRID) [PMID 26496610, 31586073]; BCLAF1 (BioGRID) [PMID 31586073]; BIRC5 (BioGRID) [PMID 31586073]; BLMH (IntAct/BioGRID) [PMID 26496610]; BMP2K (IntAct/BioGRID) [PMID 26496610]; BMS1 (BioGRID) [PMID 31586073]; BOD1L1 (BioGRID) [PMID 31586073].
ANLN interacts with BOP1 (BioGRID) [PMID 31586073]; BRCA1 (IntAct/BioGRID) [PMID 29656893]; BRIX1 (BioGRID) [PMID 31586073]; BST2 (BioGRID) [PMID 31586073]; BYSL (BioGRID) [PMID 31586073]; C10orf88 (BioGRID) [PMID 33961781]; C1QBP (BioGRID) [PMID 31586073]; C7orf50 (BioGRID) [PMID 31586073]; C8orf33 (BioGRID) [PMID 33961781]; CALM1 (BioGRID) [PMID 26496610, 31586073, 33961781]; CALM2 (IntAct/BioGRID) [PMID 26496610, 31586073, 33961781]; CALM3 (BioGRID) [PMID 26496610, 31586073, 33961781]; CALML3 (IntAct/BioGRID) [PMID 26496610, 33961781]; CAMK2G (IntAct/BioGRID) [PMID 26496610, 31586073]; CAPRIN1 (BioGRID) [PMID 31586073]; CAPZA1 (IntAct/BioGRID) [PMID 26496610, 31586073]; CAPZA2 (IntAct/BioGRID) [PMID 26496610, 31586073]; CAPZB (IntAct/BioGRID) [PMID 26496610, 31586073]; CARD19 (BioGRID) [PMID 31586073]; CATSPERB (BioGRID) [PMID 31586073]; CAV1 (BioGRID) [PMID 31586073]; CAV2 (BioGRID) [PMID 31586073]; CAVIN1 (BioGRID) [PMID 31586073]; CAVIN3 (BioGRID) [PMID 31586073]; CBX3 (BioGRID) [PMID 31586073, 34079125].
ANLN interacts with CCAR1 (BioGRID) [PMID 31586073]; CCDC170 (BioGRID) [PMID 31586073]; CCDC171 (BioGRID) [PMID 31586073]; CCDC25 (BioGRID) [PMID 31586073]; CCDC93 (BioGRID) [PMID 31586073]; CCNY (BioGRID) [PMID 31586073]; CCT2 (BioGRID) [PMID 31586073]; CCT3 (BioGRID) [PMID 31586073]; CCT5 (BioGRID) [PMID 31586073]; CCT8 (BioGRID) [PMID 31586073]; CD109 (BioGRID) [PMID 31586073]; CD2AP (BioGRID) [PMID 31586073]; CD44 (BioGRID) [PMID 31586073]; CD55 (BioGRID) [PMID 31586073]; CD59 (BioGRID) [PMID 31586073]; CDC5L (IntAct/BioGRID) [PMID 20467437, 31586073]; CDCA8 (BioGRID) [PMID 31586073]; CDH1 (BioGRID) [PMID 25468996, 33961781]; CDK14 (BioGRID) [PMID 31586073]; CDK9 (BioGRID) [PMID 31586073]; CDO1 (BioGRID) [PMID 31586073]; CEBPZ (BioGRID) [PMID 31586073]; CENPF (BioGRID) [PMID 31586073]; CENPV (BioGRID) [PMID 31586073]; CEP162 (IntAct/BioGRID) [PMID 26496610].
ANLN interacts with CEP170 (BioGRID) [PMID 31586073]; CEP55 (BioGRID) [PMID 31586073]; CFAP47 (BioGRID) [PMID 31586073]; CFL1 (IntAct/BioGRID) [PMID 26496610, 31586073]; CFL2 (BioGRID) [PMID 31586073]; CGN (BioGRID) [PMID 31586073]; CHCHD3 (BioGRID) [PMID 31586073]; CHCHD6 (BioGRID) [PMID 31586073]; CHERP (BioGRID) [PMID 31586073]; CHMP4B (BioGRID) [PMID 31586073]; CIT (IntAct/BioGRID) [PMID 26496610, 31586073, 33961781]; CKAP4 (BioGRID) [PMID 31586073]; CLIC1 (IntAct/BioGRID) [PMID 26496610, 31586073]; CLINT1 (IntAct/BioGRID) [PMID 26496610]; CLPTM1L (BioGRID) [PMID 31586073]; CLTA (IntAct/BioGRID) [PMID 26496610]; CLTB (IntAct/BioGRID) [PMID 26496610]; CLTC (IntAct/BioGRID) [PMID 26496610, 31586073]; CLTCL1 (BioGRID) [PMID 31586073]; CMYA5 (BioGRID) [PMID 31586073]; CNIH4 (BioGRID) [PMID 31586073]; CNTNAP4 (BioGRID) [PMID 31586073]; COBL (IntAct/BioGRID) [PMID 26496610]; COIL (BioGRID) [PMID 31586073]; COL5A1 (BioGRID) [PMID 31586073].
ANLN interacts with COMMD4 (BioGRID) [PMID 31586073]; COMT (BioGRID) [PMID 31586073]; COPE (BioGRID) [PMID 31586073]; CORO1A (BioGRID) [PMID 31586073]; CORO1B (IntAct/BioGRID) [PMID 26496610, 31586073]; CORO1C (IntAct/BioGRID) [PMID 26496610, 31586073]; CORO2A (IntAct/BioGRID) [PMID 26496610, 31586073]; CORO6 (BioGRID) [PMID 31586073]; CPM (IntAct/BioGRID) [PMID 26496610, 31586073]; CPNE2 (BioGRID) [PMID 33961781]; CPNE8 (BioGRID) [PMID 33961781]; CPS1 (BioGRID) [PMID 31586073]; CPSF1 (BioGRID) [PMID 29395067, 31586073]; CPSF7 (BioGRID) [PMID 31586073, 33961781]; CRK (IntAct/BioGRID) [PMID 25814554]; CS (BioGRID) [PMID 31586073]; CSNK1A1 (BioGRID) [PMID 31586073]; CSNK1A1L (BioGRID) [PMID 31586073]; CSNK1D (BioGRID) [PMID 31586073]; CSNK1G1 (BioGRID) [PMID 31586073]; CSNK1G2 (BioGRID) [PMID 31586073]; CSNK1G3 (BioGRID) [PMID 31586073, 33961781]; CTDP1 (BioGRID) [PMID 31586073]; CTNND1 (BioGRID) [PMID 31586073]; CTR9 (BioGRID) [PMID 33961781].
ANLN interacts with CTSA (BioGRID) [PMID 31586073]; CYB5R1 (BioGRID) [PMID 31586073]; CYB5R3 (BioGRID) [PMID 31586073]; CYRIB (BioGRID) [PMID 33961781]; DAB2 (IntAct/BioGRID) [PMID 26496610]; DARS1 (BioGRID) [PMID 31586073]; DBN1 (IntAct/BioGRID) [PMID 26496610, 31586073]; DDB1 (BioGRID) [PMID 31586073]; DDX17 (BioGRID) [PMID 31586073]; DDX21 (BioGRID) [PMID 31586073]; DDX27 (BioGRID) [PMID 31586073]; DDX28 (BioGRID) [PMID 31586073]; DDX39B (BioGRID) [PMID 31586073]; DDX46 (BioGRID) [PMID 31586073]; DDX47 (BioGRID) [PMID 31586073]; DDX5 (BioGRID) [PMID 31586073]; DDX50 (BioGRID) [PMID 31586073]; DDX51 (BioGRID) [PMID 31586073]; DDX52 (BioGRID) [PMID 31586073]; DDX54 (BioGRID) [PMID 31586073]; DENND2B (IntAct/BioGRID) [PMID 26496610]; DES (BioGRID) [PMID 31586073]; DHX15 (BioGRID) [PMID 31586073]; DHX16 (BioGRID) [PMID 31586073, 33961781]; DHX30 (BioGRID) [PMID 31586073].
ANLN interacts with DHX36 (BioGRID) [PMID 31586073]; DHX9 (BioGRID) [PMID 31586073]; DIDO1 (BioGRID) [PMID 31586073]; DIMT1 (BioGRID) [PMID 31586073]; DKC1 (BioGRID) [PMID 31586073]; DLAT (BioGRID) [PMID 31586073]; DMD (BioGRID) [PMID 31586073]; DNAH11 (BioGRID) [PMID 31586073]; DNAH5 (BioGRID) [PMID 31586073]; DNAJA2 (BioGRID) [PMID 31586073]; DNAJC10 (BioGRID) [PMID 31586073]; DSG2 (BioGRID) [PMID 31586073]; DSP (BioGRID) [PMID 31586073]; DST (IntAct/BioGRID) [PMID 26496610, 31586073]; DYNC2H1 (BioGRID) [PMID 31586073]; DYNLL1 (BioGRID) [PMID 31586073]; DYRK1A (BioGRID) [PMID 30979931]; EBNA1BP2 (BioGRID) [PMID 31586073]; ECH1 (BioGRID) [PMID 31586073]; ECHS1 (BioGRID) [PMID 31586073]; ECI2 (BioGRID) [PMID 31586073]; ECT2 (BioGRID) [PMID 31586073]; EDC4 (BioGRID) [PMID 31586073]; EEF1B2 (BioGRID) [PMID 31586073]; EEF1D (IntAct/BioGRID) [PMID 26496610, 31586073].
ANLN interacts with EEF1G (BioGRID) [PMID 31586073]; EEF2 (BioGRID) [PMID 31586073]; EFHB (BioGRID) [PMID 31586073]; EFR3A (BioGRID) [PMID 31586073]; EFTUD2 (BioGRID) [PMID 31586073]; EGFR (BioGRID) [PMID 31586073]; EIF3CL (BioGRID) [PMID 31586073]; EIF3F (BioGRID) [PMID 31586073]; EIF3H (BioGRID) [PMID 31586073]; EIF3M (BioGRID) [PMID 31586073]; EIF4A1 (BioGRID) [PMID 31586073]; EIF4A2 (BioGRID) [PMID 31586073]; EIF4A3 (BioGRID) [PMID 31586073]; EIF6 (BioGRID) [PMID 31586073]; ELP3 (IntAct/BioGRID) [PMID 26496610]; EMG1 (BioGRID) [PMID 33961781]; EPB41L4B (BioGRID) [PMID 31586073]; EPPK1 (BioGRID) [PMID 31586073]; EPRS1 (BioGRID) [PMID 31586073]; EPS15 (IntAct/BioGRID) [PMID 26496610]; ERAL1 (BioGRID) [PMID 31586073]; ERBIN (BioGRID) [PMID 31586073]; ERC1 (BioGRID) [PMID 31586073]; ERH (BioGRID) [PMID 31586073]; ERLIN1 (BioGRID) [PMID 31586073].
ANLN interacts with ERLIN2 (BioGRID) [PMID 31586073]; ESR1 (IntAct/BioGRID) [PMID 31527615]; ESR2 (BioGRID) [PMID 29509190]; ESYT1 (BioGRID) [PMID 31586073]; ESYT2 (BioGRID) [PMID 31586073]; ETFA (BioGRID) [PMID 31586073]; EXOSC2 (BioGRID) [PMID 31586073]; EXOSC6 (BioGRID) [PMID 31586073]; EXOSC9 (BioGRID) [PMID 31586073]; EZR (BioGRID) [PMID 31586073]; FAM162A (BioGRID) [PMID 33961781]; FAM186A (BioGRID) [PMID 31586073]; FAM228B (BioGRID) [PMID 31586073]; FAM83B (BioGRID) [PMID 31586073]; FAM83H (BioGRID) [PMID 31586073]; FANCD2 (BioGRID) [PMID 31586073]; FARSB (BioGRID) [PMID 31586073]; FASN (BioGRID) [PMID 31586073]; FBL (BioGRID) [PMID 31586073]; FBLL1 (BioGRID) [PMID 31586073]; FEM1A (IntAct/BioGRID) [PMID 26496610]; FER1L4 (BioGRID) [PMID 31586073]; FLII (IntAct/BioGRID) [PMID 26496610, 31586073]; FLNA (IntAct/BioGRID) [PMID 26496610, 31586073]; FLNB (IntAct/BioGRID) [PMID 26496610, 31586073].
ANLN interacts with FLNC (BioGRID) [PMID 31586073]; FLOT1 (BioGRID) [PMID 31586073]; FLOT2 (BioGRID) [PMID 31586073, 33961781, 35271311]; FMR1 (BioGRID) [PMID 31586073]; FOLR1 (BioGRID) [PMID 31586073]; FRS2 (BioGRID) [PMID 31586073]; FSCN1 (IntAct/BioGRID) [PMID 26496610]; FSIP2 (BioGRID) [PMID 31586073]; FTSJ3 (BioGRID) [PMID 31586073]; FXR1 (BioGRID) [PMID 31586073]; FXR2 (BioGRID) [PMID 31586073]; FYN (IntAct/BioGRID) [PMID 26496610, 31586073]; G3BP1 (BioGRID) [PMID 31586073]; G3BP2 (BioGRID) [PMID 31586073]; GAPDH (BioGRID) [PMID 31586073]; GCN1 (BioGRID) [PMID 31586073]; GDF9 (BioGRID) [PMID 31586073]; GEMIN4 (BioGRID) [PMID 35271311]; GEN1 (BioGRID) [PMID 31586073]; GFAP (BioGRID) [PMID 31586073]; GIGYF1 (BioGRID) [PMID 31586073]; GIGYF2 (BioGRID) [PMID 33961781]; GLB1 (BioGRID) [PMID 31586073]; GLTP (BioGRID) [PMID 31586073]; GNA11 (BioGRID) [PMID 31586073].
ANLN interacts with GNA12 (BioGRID) [PMID 31586073]; GNA13 (BioGRID) [PMID 31586073, 33961781]; GNAI1 (BioGRID) [PMID 31586073]; GNAI2 (BioGRID) [PMID 31586073]; GNAI3 (BioGRID) [PMID 31586073]; GNAL (BioGRID) [PMID 31586073]; GNAO1 (BioGRID) [PMID 31586073]; GNAQ (BioGRID) [PMID 33961781]; GNAS (BioGRID) [PMID 31586073]; GNAT3 (BioGRID) [PMID 31586073]; GNB1 (BioGRID) [PMID 31586073]; GNB2 (BioGRID) [PMID 31586073]; GNB3 (BioGRID) [PMID 31586073]; GNB4 (BioGRID) [PMID 31586073]; GNG10 (BioGRID) [PMID 33961781]; GNG12 (BioGRID) [PMID 31586073]; GNL3 (BioGRID) [PMID 31586073]; GOLGA3 (BioGRID) [PMID 31586073]; GOLGB1 (BioGRID) [PMID 31586073]; GPRC5A (BioGRID) [PMID 31586073]; GRSF1 (BioGRID) [PMID 31586073]; GRWD1 (BioGRID) [PMID 31586073]; GSN (BioGRID) [PMID 31586073]; GSTK1 (BioGRID) [PMID 33961781]; GTF2F2 (BioGRID) [PMID 33961781].
ANLN interacts with GTF2I (BioGRID) [PMID 31586073]; GTPBP4 (BioGRID) [PMID 31586073]; GTSE1 (IntAct/BioGRID) [PMID 26496610]; GULP1 (BioGRID) [PMID 33961781]; H1-4 (BioGRID) [PMID 31586073]; H1-5 (BioGRID) [PMID 31586073]; H1-6 (BioGRID) [PMID 31586073]; H2AC11 (BioGRID) [PMID 31586073]; H2AC13 (BioGRID) [PMID 31586073]; H2AC15 (BioGRID) [PMID 31586073]; H2AC16 (BioGRID) [PMID 31586073]; H2AC17 (BioGRID) [PMID 31586073]; H2AC21 (BioGRID) [PMID 31586073]; H2AX (BioGRID) [PMID 31586073]; H2AZ1 (BioGRID) [PMID 31586073]; H2BC1 (BioGRID) [PMID 31586073]; H2BC10 (IntAct/BioGRID) [PMID 25281560, 34079125]; H2BC11 (BioGRID) [PMID 31586073]; H2BC20P (BioGRID) [PMID 31586073]; H2BC4 (IntAct/BioGRID) [PMID 25281560, 34079125]; H2BC6 (IntAct/BioGRID) [PMID 25281560, 34079125]; H2BC7 (IntAct/BioGRID) [PMID 25281560, 34079125]; H2BC8 (IntAct/BioGRID) [PMID 25281560, 34079125]; H3-3A (BioGRID) [PMID 36089195]; H3-3B (BioGRID) [PMID 36089195].
ANLN interacts with H3-5 (BioGRID) [PMID 31586073]; H3C1 (BioGRID) [PMID 36089195]; H3C10 (BioGRID) [PMID 36089195]; H3C11 (BioGRID) [PMID 36089195]; H3C12 (BioGRID) [PMID 36089195]; H3C2 (BioGRID) [PMID 36089195]; H3C3 (BioGRID) [PMID 36089195]; H3C4 (BioGRID) [PMID 36089195]; H3C6 (BioGRID) [PMID 36089195]; H3C7 (BioGRID) [PMID 36089195]; H3C8 (BioGRID) [PMID 36089195]; H4C1 (BioGRID) [PMID 31586073]; H4C11 (BioGRID) [PMID 31586073]; H4C12 (BioGRID) [PMID 31586073]; H4C13 (BioGRID) [PMID 31586073]; H4C14 (BioGRID) [PMID 31586073]; H4C15 (BioGRID) [PMID 31586073]; H4C16 (BioGRID) [PMID 31586073]; H4C2 (BioGRID) [PMID 31586073]; H4C3 (BioGRID) [PMID 31586073]; H4C4 (BioGRID) [PMID 31586073]; H4C5 (BioGRID) [PMID 31586073]; H4C6 (BioGRID) [PMID 31586073]; H4C7 (BioGRID) [PMID 31586073]; H4C8 (BioGRID) [PMID 31586073].
ANLN interacts with H4C9 (BioGRID) [PMID 31586073]; HACL1 (BioGRID) [PMID 31586073]; HADH (BioGRID) [PMID 31586073]; HADHA (BioGRID) [PMID 31586073]; HADHB (BioGRID) [PMID 31586073]; HARS2 (BioGRID) [PMID 33961781]; HCK (BioGRID) [PMID 31586073]; HDAC1 (BioGRID) [PMID 31586073]; HEATR1 (BioGRID) [PMID 31586073]; HERC1 (BioGRID) [PMID 31586073]; HERC5 (BioGRID) [PMID 31586073]; HLA-C (BioGRID) [PMID 31586073]; HMGA1 (BioGRID) [PMID 31586073]; HMOX2 (BioGRID) [PMID 33961781]; HNRNPA0 (BioGRID) [PMID 31586073]; HNRNPA1 (BioGRID) [PMID 31586073]; HNRNPA2B1 (BioGRID) [PMID 31586073]; HNRNPA3 (BioGRID) [PMID 31586073]; HNRNPC (BioGRID) [PMID 31586073]; HNRNPCL2 (BioGRID) [PMID 31586073]; HNRNPD (BioGRID) [PMID 31586073]; HNRNPDL (BioGRID) [PMID 31586073]; HNRNPF (BioGRID) [PMID 31586073]; HNRNPH3 (BioGRID) [PMID 31586073]; HNRNPK (BioGRID) [PMID 31586073].
ANLN interacts with HNRNPL (BioGRID) [PMID 31586073]; HNRNPM (BioGRID) [PMID 31586073]; HNRNPR (BioGRID) [PMID 31586073]; HNRNPU (BioGRID) [PMID 31586073]; HNRNPUL1 (BioGRID) [PMID 31586073]; HOXA3 (BioGRID) [PMID 31586073]; HP1BP3 (BioGRID) [PMID 31586073]; HRAS (IntAct/BioGRID) [PMID 33961781, 34591642]; HRNR (BioGRID) [PMID 31586073]; HSD17B10 (BioGRID) [PMID 31586073]; HSD17B12 (BioGRID) [PMID 31586073]; HSD17B4 (BioGRID) [PMID 31586073]; HSDL2 (BioGRID) [PMID 31586073]; HSP90AA5P (BioGRID) [PMID 31586073]; HSP90AB1 (BioGRID) [PMID 31586073]; HSP90AB2P (BioGRID) [PMID 31586073]; HSP90AB3P (BioGRID) [PMID 31586073]; HSP90AB4P (BioGRID) [PMID 31586073]; HSPA4 (BioGRID) [PMID 31586073]; HSPA4L (BioGRID) [PMID 31586073]; HSPA7 (BioGRID) [PMID 31586073]; HSPA8 (BioGRID) [PMID 32687490]; HSPB1 (BioGRID) [PMID 31586073]; HSPD1 (BioGRID) [PMID 31586073]; HSPH1 (BioGRID) [PMID 31586073].
ANLN interacts with HUWE1 (BioGRID) [PMID 31586073]; HYOU1 (BioGRID) [PMID 31586073]; ICAM1 (BioGRID) [PMID 31586073]; IDH2 (BioGRID) [PMID 33961781]; IDH3B (BioGRID) [PMID 31586073]; IDH3G (BioGRID) [PMID 31586073, 33961781]; IGF2BP1 (BioGRID) [PMID 31586073]; IGF2BP2 (BioGRID) [PMID 31586073]; IGF2BP3 (BioGRID) [PMID 31586073]; IKBKG (BioGRID) [PMID 31586073]; ILF2 (BioGRID) [PMID 31586073]; ILF3 (BioGRID) [PMID 31586073]; IMMT (BioGRID) [PMID 31586073]; IMP3 (BioGRID) [PMID 31586073]; IMP4 (BioGRID) [PMID 31586073]; IMPDH2 (BioGRID) [PMID 31586073]; INCENP (BioGRID) [PMID 31586073]; INF2 (IntAct/BioGRID) [PMID 26496610, 31586073]; INPP5A (BioGRID) [PMID 31586073]; INTS7 (IntAct/BioGRID) [PMID 26496610]; IPO7 (BioGRID) [PMID 31586073]; IQGAP1 (BioGRID) [PMID 31586073]; IQGAP3 (BioGRID) [PMID 31586073, 33961781, 35271311]; IQSEC3 (BioGRID) [PMID 31586073]; ISCA1 (BioGRID) [PMID 33961781].
ANLN interacts with ISOC2 (BioGRID) [PMID 31586073]; ITPR1 (BioGRID) [PMID 31586073]; ITPR2 (BioGRID) [PMID 31586073]; ITPR3 (IntAct/BioGRID) [PMID 26496610, 31586073]; ITPRID2 (IntAct/BioGRID) [PMID 26496610, 31586073]; JUP (BioGRID) [PMID 31586073]; KBTBD3 (BioGRID) [PMID 31586073]; KCTD10 (BioGRID) [PMID 31586073]; KIAA1671 (BioGRID) [PMID 31586073]; KIDINS220 (BioGRID) [PMID 31586073]; KIF14 (BioGRID) [PMID 31586073]; KIF20A (BioGRID) [PMID 31586073]; KIF23 (BioGRID) [PMID 31586073]; KIFC3 (BioGRID) [PMID 31586073]; KPNA2 (BioGRID) [PMID 31586073]; KPNB1 (BioGRID) [PMID 31586073]; KRI1 (BioGRID) [PMID 31586073]; KRR1 (BioGRID) [PMID 31586073]; LACC1 (BioGRID) [PMID 31586073]; LACTB (BioGRID) [PMID 31586073]; LAMTOR2 (BioGRID) [PMID 33961781]; LAMTOR4 (BioGRID) [PMID 33961781]; LARP1 (BioGRID) [PMID 31586073]; LEMD2 (BioGRID) [PMID 31586073]; LEO1 (BioGRID) [PMID 33961781].
ANLN interacts with LGALS1 (BioGRID) [PMID 31586073]; LIMA1 (IntAct/BioGRID) [PMID 26496610, 31586073]; LIMCH1 (IntAct/BioGRID) [PMID 26496610]; LIMD2 (BioGRID) [PMID 31586073]; LMNA (BioGRID) [PMID 22412018, 31586073, 34079125]; LMNB1 (BioGRID) [PMID 31586073]; LMNB2 (BioGRID) [PMID 31586073]; LMO7 (IntAct/BioGRID) [PMID 26496610, 31586073, 33961781]; LONP1 (BioGRID) [PMID 31586073]; LRPPRC (BioGRID) [PMID 31586073]; LRRC73 (BioGRID) [PMID 31586073]; LRRC9 (BioGRID) [PMID 31586073]; LRRFIP2 (BioGRID) [PMID 31586073]; LSMEM2 (BioGRID) [PMID 31586073]; LUC7L3 (BioGRID) [PMID 31586073]; LUZP1 (IntAct/BioGRID) [PMID 26496610, 31586073]; LYAR (BioGRID) [PMID 31586073]; LYN (IntAct/BioGRID) [PMID 26496610, 31586073, 33961781]; LYPD3 (BioGRID) [PMID 31586073]; MACF1 (BioGRID) [PMID 31586073]; MACROH2A1 (BioGRID) [PMID 31586073]; MAGI1 (IntAct) [PMID 28514442]; MAK16 (BioGRID) [PMID 31586073]; MAP2K3 (BioGRID) [PMID 36736316]; MAP7 (BioGRID) [PMID 31586073].
ANLN interacts with MARCHF10 (IntAct/BioGRID) [PMID 25416956]; MARS1 (BioGRID) [PMID 31586073]; MATR3 (BioGRID) [PMID 31586073]; MCM4 (BioGRID) [PMID 31586073]; MDC1 (IntAct/BioGRID) [PMID 29656893]; MED19 (BioGRID) [PMID 31586073]; MEN1 (BioGRID) [PMID 22939629]; MFAP1 (BioGRID) [PMID 31586073]; MFN1 (BioGRID) [PMID 31586073]; MICAL3 (IntAct/BioGRID) [PMID 26496610]; MIF (BioGRID) [PMID 35271311]; MISP (IntAct/BioGRID) [PMID 26496610, 31586073, 33961781]; MKI67 (BioGRID) [PMID 31586073]; MME (BioGRID) [PMID 31586073]; MMGT1 (IntAct/BioGRID) [PMID 26496610]; MMS19 (BioGRID) [PMID 31586073]; MOSPD1 (BioGRID) [PMID 31586073]; MOV10 (BioGRID) [PMID 31586073]; MPHOSPH10 (BioGRID) [PMID 31586073]; MPI (BioGRID) [PMID 33961781]; MPRIP (IntAct/BioGRID) [PMID 26496610, 31586073, 33961781]; MRPL14 (BioGRID) [PMID 31586073]; MRPL16 (IntAct/BioGRID) [PMID 26496610]; MRPL37 (BioGRID) [PMID 31586073]; MRPL38 (IntAct/BioGRID) [PMID 26496610].